GO term: regulation of sensory perception of pain
Species: Canis lupus familiaris
Database: Gene Ontology annotations
Description: Any process that modulates the frequency, rate or extent of the sensory perception of pain, the series of events required for an organism to receive a painful stimulus, convert it to a molecular signal, and recognize and characterize the signal.
Identifier: GO:0051930
Parent terms: is a regulation of sensory perception
Regulates: regulates sensory perception of pain
Child terms with annotated genes: positive regulation of sensory perception of pain (1)
Aspect: biological process
Evidence codes: IBA biological aspect of ancestor; IEA electronic annotation; ISS sequence or structural similarity

Genes annotated directly (4):
- CCL3 (chemokine (C-C motif) ligand 3): involved in, ISS
- TMEM100 (transmembrane protein 100): involved in, IBA; IEA
- ACP3 (acid phosphatase 3): involved in, IBA; IEA
- PIRT (phosphoinositide interacting regulator of transient receptor potential channels): involved in, IBA

Genes annotated directly: involved in, IEA (4):
ADORA1, ZFHX2, GRM1, GPR171

Further genes annotated to more specific terms (1):
- ATPSCKMT (ATP synthase c subunit lysine N-methyltransferase)
